Organism: Homo sapiens
Source: Human Protein Atlas

Genes (145):
- ABCA12 (ATP binding cassette subfamily A member 12): (potential, p 2.46e-4)
- ACOT13 (acyl-CoA thioesterase 13): (potential, p 6.39e-4)
- AK9 (adenylate kinase 9): (potential, p 1.08e-4)
- AKAP5 (A-kinase anchoring protein 5): (potential, p 9.13e-4)
- AP5M1 (adaptor related protein complex 5 subunit mu 1): (potential, p 3.94e-4)
- APCDD1 (APC down-regulated 1): (potential, p 9.86e-4)
- ARHGAP44 (Rho GTPase activating protein 44): (potential, p 6.94e-5)
- ASPG (asparaginase): (potential, p 1.88e-4)
- ATP10B (ATPase phospholipid transporting 10B (putative)): (potential, p 4.33e-4)
- ATP5ME (ATP synthase membrane subunit e): (potential, p 1.93e-4)
- B3GALT1 (beta-1,3-galactosyltransferase 1): (potential, p 7.58e-4)
- B3GNT5 (UDP-GlcNAc:betaGal beta-1,3-N-acetylglucosaminyltransferase 5): (potential, p 3.32e-5)
- BNIP1 (BCL2 interacting protein 1): (potential, p 8.50e-4)
- C19orf18 (chromosome 19 open reading frame 18): (potential, p 4.65e-4)
- C5orf52 (chromosome 5 open reading frame 52): (potential, p 4.63e-4)
- C6orf120 (chromosome 6 open reading frame 120): (potential, p 9.64e-4)
- CCDC170 (coiled-coil domain containing 170): (potential, p 4.97e-4)
- CCL20 (C-C motif chemokine ligand 20): (potential, p 1.46e-4)
- CFTR (CF transmembrane conductance regulator): (potential, p 1.43e-4)
- CKB (creatine kinase B): (potential, p 7.02e-5)
- CLN3 (CLN3 lysosomal/endosomal transmembrane protein, battenin): (potential, p 1.59e-4)
- CMAS (cytidine monophosphate N-acetylneuraminic acid synthetase): (potential, p 8.24e-4)
- CMTM4 (CKLF like MARVEL transmembrane domain containing 4): (potential, p 4.69e-4)
- COA3 (cytochrome c oxidase assembly factor 3): (potential, p 9.72e-4)
- COMMD8 (COMM domain containing 8): (potential, p 5.91e-6)
- COPS9 (COP9 signalosome subunit 9): (potential, p 8.44e-4)
- COQ3 (coenzyme Q3, methyltransferase): (potential, p 2.90e-4)
- CRYGS (crystallin gamma S): (potential, p 5.41e-4)
- CRYM (crystallin mu): (potential, p 1.07e-4)
- CTSS (cathepsin S): (potential, p 8.56e-4)
- CWH43 (cell wall biogenesis 43 C-terminal homolog): (potential, p 3.76e-5)
- CYB5R4 (cytochrome b5 reductase 4): (potential, p 9.92e-4)
- CYBA (cytochrome b-245 alpha chain): (potential, p 2.44e-5)
- DCPH1 (damage control phosphatase 1): (validated, p 8.84e-5)
- DLX3 (distal-less homeobox 3): (potential, p 4.48e-5)
- DSC2 (desmocollin 2): (validated, p 6.93e-4)
- DYDC2 (DPY30 domain containing 2): (potential, p 1.74e-4)
- EFNA2 (ephrin A2): (potential, p 9.43e-4)
- EME2 (essential meiotic structure-specific endonuclease subunit 2): (potential, p 4.07e-5)
- EPB41L2 (erythrocyte membrane protein band 4.1 like 2): (potential, p 2.67e-4)
- EPS8L2 (EPS8 signaling adaptor L2): (potential, p 1.78e-4)
- EPS8L3 (EPS8 signaling adaptor L3): (potential, p 1.45e-4)
- FABP1 (fatty acid binding protein 1): (potential, p 9.93e-4)
- FAN1 (FANCD2 and FANCI associated nuclease 1): (potential, p 2.21e-4)
- FBXO2 (F-box protein 2): (potential, p 1.06e-5)
- FBXO44 (F-box protein 44): (potential, p 9.71e-5)
- FGFR3 (fibroblast growth factor receptor 3): (potential, p 6.13e-6)
- FSIP1 (fibrous sheath interacting protein 1): (potential, p 1.92e-4)
- GCC2 (GRIP and coiled-coil domain containing 2): (potential, p 6.20e-4)
- GCNT7 (glucosaminyl (N-acetyl) transferase family member 7): (potential, p 4.49e-4)
- GEMIN6 (gem nuclear organelle associated protein 6): (potential, p 1.44e-5)
- GGT6 (gamma-glutamyltransferase 6): (potential, p 8.77e-4)
- GPA33 (glycoprotein A33): (potential, p 7.69e-5)
- GREB1L (GREB1 like retinoic acid receptor coactivator): (potential, p 7.48e-4)
- HHLA2 (HHLA2 member of B7 family): (potential, p 2.09e-5)
- HK2 (hexokinase 2): (potential, p 2.29e-5)
- HOOK1 (hook microtubule tethering protein 1): (validated, p 4.16e-4)
- HSPA14 (heat shock protein family A (Hsp70) member 14): (potential, p 1.68e-4)
- IFT54 (intraflagellar transport 54): (potential, p 2.44e-4)
- KATNBL1 (katanin regulatory subunit B1 like 1): (potential, p 6.92e-4)
- KCTD4 (potassium channel tetramerization domain containing 4): (potential, p 8.59e-4)
- KIF22 (kinesin family member 22): (potential, p 6.30e-4)
- KLK7 (kallikrein related peptidase 7): (potential, p 1.42e-4)
- LARGE2 (LARGE xylosyl- and glucuronyltransferase 2): (potential, p 2.94e-4)
- LARS2 (leucyl-tRNA synthetase 2, mitochondrial): (validated, p 3.07e-4)
- LCN15 (lipocalin 15): (potential, p 6.68e-4)
- LRATD1 (LRAT domain containing 1): (potential, p 9.29e-5)
- LYPD6 (LY6/PLAUR domain containing 6): (validated, p 4.56e-4)
- MALRD1 (MAM and LDL receptor class A domain containing 1): (potential, p 7.66e-4)
- MEMO1 (mediator of cell motility 1): (potential, p 3.51e-4)
- MLF1 (myeloid leukemia factor 1): (potential, p 6.54e-4)
- MORN2 (MORN repeat containing 2): (potential, p 5.20e-4)
- MPP7 (MAGUK p55 scaffold protein 7): (potential, p 3.01e-4)
- MPZL2 (myelin protein zero like 2): (potential, p 5.32e-4)
- MTERF1 (mitochondrial transcription termination factor 1): (potential, p 9.40e-4)
- MYL5 (myosin light chain 5): (potential, p 6.42e-4)
- NCBP2AS2 (NCBP2 antisense 2 (head to head)): (potential, p 1.16e-7)
- NHLRC1 (NHL repeat containing E3 ubiquitin protein ligase 1): (potential, p 8.67e-4)
- NUP37 (nucleoporin 37): (potential, p 8.04e-5)
- NXPE1 (neurexophilin and PC-esterase domain family member 1): (potential, p 8.67e-4)
- OCIAD1 (OCIA domain containing 1): (potential, p 9.37e-4)
- OSGEPL1 (O-sialoglycoprotein endopeptidase like 1): (potential, p 3.70e-4)
- PADI3 (peptidyl arginine deiminase 3): (potential, p 8.00e-4)
- PDSS2 (decaprenyl diphosphate synthase subunit 2): (potential, p 3.45e-4)
- PIGZ (phosphatidylinositol glycan anchor biosynthesis class Z (Gwada blood group)): (potential, p 6.74e-4)
- PLIN5 (perilipin 5): (potential, p 3.26e-4)
- PNCK (pregnancy up-regulated nonubiquitous CaM kinase): (potential, p 2.97e-4)
- PNISR (PNN interacting serine and arginine rich protein): (potential, p 1.27e-4)
- POU5F1B (POU class 5 homeobox 1B): (potential, p 3.01e-4)
- PPARG (peroxisome proliferator activated receptor gamma): (potential, p 5.10e-4)
- PPP1R3G (protein phosphatase 1 regulatory subunit 3G): (potential, p 5.27e-5)
- PRRT1B (proline rich transmembrane protein 1B): (potential, p 3.71e-4)
- PRUNE1 (prune exopolyphosphatase 1): (potential, p 2.11e-4)
- PTPRD (protein tyrosine phosphatase receptor type D): (potential, p 7.50e-5)
- QRSL1 (glutaminyl-tRNA amidotransferase subunit QRSL1): (potential, p 5.74e-4)
- RAB32 (RAB32, member RAS oncogene family): (potential, p 6.07e-5)
- RHBDL1 (rhomboid like 1): (potential, p 3.10e-4)
- RIMS3 (regulating synaptic membrane exocytosis 3): (potential, p 4.89e-4)
- RNASET2 (ribonuclease T2): (potential, p 8.82e-4)
- RPIA (ribose 5-phosphate isomerase A): (potential, p 6.92e-4)
- RPL39L (ribosomal protein L39 like): (potential, p 5.70e-4)
- RUBCNL (rubicon like autophagy enhancer): (potential, p 2.30e-5)
- SAP30BP (SAP30 binding protein): (potential, p 4.72e-4)
- SKIC8 (SKI8 subunit of superkiller complex): (potential, p 5.15e-4)
- SLC7A6 (solute carrier family 7 member 6): (potential, p 1.44e-4)
- SLC7A8 (solute carrier family 7 member 8): (potential, p 6.24e-4)
- SMIM33 (small integral membrane protein 33): (potential, p 8.96e-4)
- SMPDL3B (sphingomyelin phosphodiesterase acid like 3B): (potential, p 1.21e-4)
- SMYD3 (SET and MYND domain containing 3): (potential, p 5.88e-4)
- SPAG4 (sperm associated antigen 4): (potential, p 2.34e-4)
- SPC25 (SPC25 component of NDC80 kinetochore complex): (potential, p 9.18e-4)
- SPMIP1 (sperm microtubule inner protein 1): (potential, p 1.73e-4)
- ST6GAL1 (ST6 beta-galactoside alpha-2,6-sialyltransferase 1): (potential, p 9.56e-4)
- SUOX (sulfite oxidase): (potential, p 4.95e-4)
- TDP2 (tyrosyl-DNA phosphodiesterase 2): (potential, p 5.31e-5)
- TESMIN (testis expressed metallothionein like protein): (potential, p 5.97e-5)
- TFAM (transcription factor A, mitochondrial): (potential, p 7.17e-4)
- TIGD7 (tigger transposable element derived 7): (potential, p 2.32e-4)
- TMEM200A (transmembrane protein 200A): (potential, p 5.78e-5)
- TMEM238L (transmembrane protein 238 like): (potential, p 2.25e-4)
- TMSB15C (thymosin beta 15C): (potential, p 2.05e-4)
- TNFRSF18 (TNF receptor superfamily member 18): (potential, p 4.16e-5)
- TNK1 (tyrosine kinase non receptor 1): (potential, p 5.63e-5)
- TP53 (tumor protein p53): (potential, p 5.72e-4)
- TRABD2A (TraB domain containing 2A): (potential, p 8.12e-7)
- TRAV17 (T cell receptor alpha variable 17): (potential, p 5.31e-5)
- TRBJ1-4 (T cell receptor beta joining 1-4): (potential, p 2.48e-4)
- TRIM58 (tripartite motif containing 58): (potential, p 8.14e-4)
- TRIM68 (tripartite motif containing 68): (potential, p 2.98e-4)
- TTC38 (tetratricopeptide repeat domain 38): (potential, p 7.14e-4)
- TUBAL3 (tubulin alpha like 3): (potential, p 3.00e-4)
- UBE3D (ubiquitin protein ligase E3D): (potential, p 4.91e-4)
- UFSP2 (UFM1 specific peptidase 2): (potential, p 3.47e-5)
- XRRA1 (X-ray radiation resistance associated 1): (potential, p 2.61e-4)
- ZC3H12D (zinc finger CCCH-type containing 12D): (potential, p 4.09e-4)
- ZNF141 (zinc finger protein 141): (potential, p 5.33e-4)
- ZNF215 (zinc finger protein 215): (potential, p 4.87e-4)
- ZNF429 (zinc finger protein 429): (potential, p 3.52e-4)
- ZNF43 (zinc finger protein 43): (potential, p 4.92e-4)
- ZNF586 (zinc finger protein 586): (potential, p 1.48e-4)
- ZNF595 (zinc finger protein 595): (potential, p 3.90e-4)
- ZNF599 (zinc finger protein 599): (potential, p 3.87e-5)
- ZNF662 (zinc finger protein 662): (potential, p 1.78e-4)
- ZNF790 (zinc finger protein 790): (potential, p 9.27e-4)
- ZNF829 (zinc finger protein 829): (potential, p 6.29e-4)

Gene class: Favorable prognostic genes in Colon Adenocarcinoma (validation)
